nuclear polyadenylation-dependent CUT catabolic process
Aspergillus nidulans FGSC A4, Gene Ontology annotations

The chemical reactions and pathways occurring in the nucleus and resulting in the breakdown of a cryptic unstable transcript (CUT), initiated by the enzymatic addition of a sequence of adenylyl residues (polyadenylation) at the 3' end the target CUT.

Identifier: GO:0071039
Parent terms: is a nuclear RNA surveillance; is a CUT catabolic process
Aspect: biological process
Evidence codes: IBA biological aspect of ancestor; IEA electronic annotation

Genes annotated directly (4):
- ANIA_01944 (zinc knuckle domain protein): involved in, IBA
- ANIA_05001 (uncharacterized protein): involved in, IBA
- ANIA_03657 (exosome catalytic subunit DIS3): involved in, IEA
- ANIA_03812 (exosome non-catalytic core subunit SKI6): involved in, IEA
